Organism: Homo sapiens
Source: Harmonizome dataset GeneRIF Biological Term Annotations
Set type: biological term
Association: gene-biological term associations from literature-supported statements describing functions of genes
Measurement: association by literature curation

Genes (18):
ATP2C1, CD40, DSG1, CD86, HLA-B, CTLA4, IL4, TP53, CIITA, HLA-DRB1, CD40LG, CAT, MORC3, IL4R, TNFSF13B, TNF, BAX, CD28

Gene list: foliaceus
